TWIST1 (twist family bHLH transcription factor 1)
Homo sapiens, ChEA3 tissue library, adipose

Content: genes co-expressed with the factor in samples of this tissue

Co-expressed genes (300):
HAGH, REX1BD, COA6, ZNF688, KXD1, ZNF414, MRPL2, MAEA, RAD52, MRPS23, TIMM50, PITX1, AL513523.1, AL513523.2, CTD-2369P2.10, FAM110B, ZNF578, TKFC, CCNI2, FAM234B, MIR1915HG, METTL2A, KIAA1210, METTL9, NUDT6,
RP11-473P24.2, RAD51C, RP11-350G24.2, RIPPLY3, PCNX2, RP11-334E6.2, RP11-93O17.2, RPS3AP46, MEMO1, HMGN1P14, RP11-628J14.1, SRCIN1, LLNLF-187D8.1, RPS2P45, CPEB1, ALG14, GJD2, UBTFL9, RP11-480O10.2, CELF4, SHOX, RP4-569D19.5, GRM3, TOX4, COMMD4,
RND2, SPATA4, PCDHB9, SLITRK5, ASB15, RP5-994D16.11, ERCC4, KBTBD7, FGF18, MIMS1, GPR35, SYT14, BCDIN3D, STRIP2, RAB12, NCALD, ADH6, AC091493.1, SKIDA1, MMACHC, PCDHB1, MS4A10, RP11-43P5.1, ZNF66, CTSLP2,
TBC1D7, SCUBE1, AC073055.2, CFAP157, MARVELD3, KAT8, PAK3, RSRC1, NTNG1, SDC3, ZNF280B, ZNF284, DPF3, PIGX, VRK3, EEF1A1P14, CTD-2062F14.2, SPATA17, CNKSR2, SHROOM1, LRRC4C, PGBD4, GPR85, KCNMB4, H4C15,
ANKS1B, CDH7, CELF5, HAUS5, ZSWIM1, PPIL6, U2AF1L4, KCNJ3, RPGRIP1, EMX2, HEPACAM, GBP1P1, AMER3, ELAVL3, PPM1N, ZNF70, GINS4, PRRT2, ZNF527, WNT3, GDPGP1, ONECUT2, TRIM41, OSBPL6, GABBR2,
CYCSP35, TRIM72, RP11-38O23.4, AFMID, HNF1B, SLC60A2P1, CD47, ARID3A, PARD6B, CEP41, LRRC37A, BMPR1B, CYP1A2, TBR1, LANCL3, MYOG, ZNF570, FGF8, SHISA2, GRIN2A, SLC15A1, RNASEH2B, SLC30A7, LRRC69, MOGAT3,
IL5RA, SYT12, TRIM59, RUNX3, BTBD9, MARVELD2, GCNT4, INTS6, CACNA1A, TNFRSF13C, DCLRE1C, PDGFA, SLC26A4, B3GAT2, CNR2, SENP2, PDZD7, MAFF, MIA2, CDKL1, SLC17A8, STK31, SUZ12P1, SLC25A48, MYO15A,
SLC41A2, SERAC1, RP11-229P13.2, ZNF100, ARL4A, DPP6, EFR3B, CDC42SE1, RP11-617J18.1, EYA1, EPPK1, FAM110D, AC000367.1, PTS, MYO3B, GPATCH2, SLC3A1, COX7B, PPARA, SLX4IP, CPNE5, HSPA1B, CCR4, RP11-503N18.5, ZNF286B,
TIAL1, SULT1A1, CSMD1, PXMP4, PCSK6, OCLN, PCDHGA10, DNMT3A, PTGIR, FBXL17, WDR31, PAX1, ZNF268, MPZL3, SYCP3, FANK1, AHDC1, DCUN1D3, PRRG3, RP11-217O12.1, TTC39C, RP11-354K4.1, TIMM29, NMD3, BTBD7P1,
LIPH, CACNG2, CHST5, NPFFR1, KCNMB1, ZDHHC2, PPIAL4G, PRCP, BAP1, C16orf54, PRLHR, ZNF836, MIXL1, ANK3, HINFP, CENPQ, WDR36, RIC3, EGLN3, CD3G, CAMK2B, MTHFD2P1, NPAS3, PCDHA5, APOBEC3D,
RBBP5, RP11-113I24.1, ZNF652, FAM76A, SRSF6, MRPL52, PLCE1, TMEM134, ATP1B2, KICS2, FGD1, SAMD12, PUS1, PIGR, KAT7, KLLN, ZNF546, VDAC1P8, ZBTB20, CDIN1, WDR43, EFNA5, EFCAB11, MIR9-1HG, KPNB1,
FBXO21, RBM23, MTTP, CNOT9, ADRB1, ZNG1E, PDE11A, RALYL, CEBPZOS, PRKN, SNRPD1, NT5DC3, ZNF333, ZNHIT1, DLX6, GPR157, SIX3, PCDH17, GEMIN6, TMPRSS3, KCNJ2, RBM41, SEZ6L2, SCYL3, FLYWCH2
